Organism: Macaca mulatta
Source: Gene Ontology annotations
Aspect: biological process
Evidence codes: IEA electronic annotation

Genes annotated directly: involved in, IEA (9):
CSDE1, DENR, EIF2D, EIF3A, EIF3B, EIF3D, EIF3F, PCBP2, PTBP1

GO term: IRES-dependent viral translational initiation
Process by which viral mRNA translation is initiated, where a domain in the 5' untranslated region (UTR) of the viral mRNA called an internal ribosome entry site (IRES) binds the host 43S preinitiation complex, circumventing regular cap-dependent translation initiation.
Identifier: GO:0075522
Parent terms: is a viral process; part of viral translation
